# pulmonary myocardium development

Organism: Gallus gallus
Source: Gene Ontology annotations
Aspect: biological process
Evidence codes: IEA electronic annotation

The progression of the pulmonary myocardium over time, from its initial formation to the mature structure. The pulmonary myocardium is the myocardial tissue present in the pulmonary vein.

Genes annotated directly (1):
- SEMA3C (semaphorin 3C): involved in, IEA

Identifier: GO:0003350
Parent terms: is a striated muscle tissue development; part of venous blood vessel development
